Organism: Canis lupus familiaris
Source: Gene Ontology annotations
Aspect: biological process
Evidence codes: IBA biological aspect of ancestor; IEA electronic annotation; ISS sequence or structural similarity

Genes annotated directly (1):
- NME1 (non-metastatic cells 1, protein (NM23A) expressed in): involved in, ISS

Genes annotated directly: involved in, IEA (4):
- VPS54 (VPS54 subunit of GARP complex)
- DICER1 (dicer 1, ribonuclease III)
- DFFB
- DFFA

Genes annotated directly: involved in, IBA; IEA (5):
- DNASE1L3 (deoxyribonuclease 1L3)
- DNASE2 (deoxyribonuclease 2, lysosomal)
- DNASE2B (deoxyribonuclease 2 beta)
- ENDOG (endonuclease G)
- EXOG (exo/endonuclease G)

GO term: apoptotic DNA fragmentation
The cleavage of DNA during apoptosis, which usually occurs in two stages: cleavage into fragments of about 50 kbp followed by cleavage between nucleosomes to yield 200 bp fragments.
Identifier: GO:0006309
Synonyms: DNA catabolic process during apoptosis; DNA catabolism during apoptosis; DNA fragmentation involved in apoptotic nuclear change; endonucleolytic DNA catabolic process involved in apoptosis
Parent terms: is a DNA catabolic process; part of apoptotic nuclear changes
